Organism: Homo sapiens
Source: Harmonizome dataset COMPARTMENTS Curated Protein Localization Evidence Scores 2025
Set type: cellular component
Association: protein-cellular component associations by integrating evidence from manual literature curation
Measurement: association by literature curation

Genes (101):
- UTP11 (UTP11 small subunit processome component)
- RPS13 (ribosomal protein S13)
- RPS15A (ribosomal protein S15a)
- RCL1 (RNA terminal phosphate cyclase like 1)
- UTP15 (UTP15 small subunit processome component)
- RPS19BP1 (ribosomal protein S19 binding protein 1)
- NOL7 (nucleolar protein 7)
- IMP4 (IMP U3 small nucleolar ribonucleoprotein 4)
- DNTTIP2 (deoxynucleotidyltransferase terminal interacting protein 2)
- DIMT1 (DIM1 rRNA methyltransferase and ribosome maturation factor)
- RPS3A (ribosomal protein S3A)
- SPPL2A (signal peptide peptidase like 2A)
- DHX37 (DEAH-box helicase 37)
- RIOK2 (RIO kinase 2)
- RIOK1 (RIO kinase 1)
- RIOK3 (RIO kinase 3)
- NAT10 (N-acetyltransferase 10)
- RPS12 (ribosomal protein S12)
- RPS11 (ribosomal protein S11)
- SNU13 (small nuclear ribonucleoprotein 13)
- UTP4 (UTP4 small subunit processome component)
- EMG1 (EMG1 N1-specific pseudouridine methyltransferase)
- RPS8 (ribosomal protein S8)
- RPS9 (ribosomal protein S9)
- RPS5 (ribosomal protein S5)
- RPS6 (ribosomal protein S6)
- RPS7 (ribosomal protein S7)
- RPS4X (ribosomal protein S4 X-linked)
- PES1 (pescadillo ribosomal biogenesis factor 1)
- AATF (apoptosis antagonizing transcription factor)
- RPS27A (ribosomal protein S27a)
- RPS19 (ribosomal protein S19)
- RPS14 (ribosomal protein S14)
- RPS16 (ribosomal protein S16)
- RPS17 (ribosomal protein S17)
- PIN4 (peptidylprolyl cis/trans isomerase, NIMA-interacting 4)
- NGDN (neuroguidin)
- NOP56 (NOP56 ribonucleoprotein)
- BMS1 (BMS1 ribosome biogenesis factor)
- RPS27 (ribosomal protein S27)
- FCF1 (FCF1 rRNA-processing protein)
- UTP3 (UTP3 small subunit processome component)
- RPS24 (ribosomal protein S24)
- PRKDC (protein kinase, DNA-activated, catalytic subunit)
- WDR46 (WD repeat domain 46)
- WDR43 (WD repeat domain 43)
- RPS23 (ribosomal protein S23)
- RPS28 (ribosomal protein S28)
- WDR75 (WD repeat domain 75)
- RRP9 (ribosomal RNA processing 9, U3 small nucleolar RNA binding protein)
- PNO1 (partner of NOB1 homolog)
- NOP58 (NOP58 ribonucleoprotein)
- FBL (fibrillarin rRNA 2'-O-methyltransferase)
- KRR1 (KRR1 small subunit processome component)
- EXOSC10 (exosome component 10)
- XRCC5 (X-ray repair cross complementing 5)
- WDR12 (WD repeat domain 12)
- UTP20 (UTP20 small subunit processome component)
- NOP14 (NOP14 nucleolar protein)
- RPF1 (ribosome production factor 1 homolog)
- NSA2 (NSA2 ribosome biogenesis factor)
- UTP25 (UTP25 small subunit processome component)
- NIP7 (nucleolar pre-rRNA processing protein NIP7)
- WDR36 (WD repeat domain 36)
- UTP23 (UTP23 small subunit processome component)
- PWP2 (PWP2 small subunit processome component)
- KRI1 (KRI1 homolog)
- MPHOSPH10 (M-phase phosphoprotein 10)
- MAK16 (MAK16 homolog)
- NOB1 (NIN1 (RPN12) binding protein 1 homolog)
- LTV1 (LTV1 ribosome biogenesis factor)
- RRS1 (regulator of ribosome synthesis 1)
- LOC102724159 (periodic tryptophan protein 2 homolog)
- WDR3 (WD repeat domain 3)
- UTP14A (UTP14A small subunit processome component)
- NOP9 (NOP9 nucleolar protein)
- UTP6 (UTP6 small subunit processome component)
- FTSJ3 (FtsJ RNA 2'-O-methyltransferase 3)
- WDR74 (WD repeat domain 74)
- MRTO4 (MRT4 homolog, ribosome maturation factor)
- UTP18 (UTP18 small subunit processome component)
- MDN1 (midasin AAA ATPase 1)
- TBL3 (transducin beta like 3)
- DCAF13 (DDB1 and CUL4 associated factor 13)
- NOC2L (NOC2 like nucleolar associated transcriptional repressor)
- FBLL1 (fibrillarin like rRNA 2'-O-methyltransferase 1)
- RRP15 (ribosomal RNA processing 15 homolog)
- PDCD11 (programmed cell death 11)
- NOC4L (nucleolar complex associated 4 homolog)
- UTP14C (UTP14C small subunit processome component)
- ZNF622 (zinc finger protein 622)
- RRP36 (ribosomal RNA processing 36)
- BOP1 (BOP1 ribosomal biogenesis factor)
- BYSL (bystin like)
- HEATR1 (HEAT repeat containing 1)
- SRFBP1 (serum response factor binding protein 1)
- NOL6 (nucleolar protein 6)
- RRP7A (ribosomal RNA processing 7 homolog A)
- EBNA1BP2 (EBNA1 binding protein 2)
- PPAN-P2RY11 (PPAN-P2RY11 readthrough)
- NOL10 (nucleolar protein 10)

Gene list: Preribosome
Any complex of pre-rRNAs, ribosomal proteins, and associated proteins formed during ribosome biogenesis. (Gene Ontology, GO_0030684)
Link: http://amigo.geneontology.org/amigo/term/GO:0030684
